# alpha,alpha-trehalase activity

Organism: Canis lupus familiaris
Source: Gene Ontology annotations
Aspect: molecular function
Evidence codes: IBA biological aspect of ancestor; IEA electronic annotation

Catalysis of the reaction: alpha,alpha-trehalose + H2O = 2 D-glucose.

Genes annotated directly (1):
- TREH (trehalase): enables, IEA; IBA

Identifier: GO:0004555
Parent terms: is a trehalase activity
